Doc2b
Mus musculus, miEAA, miRTarBase mature

microRNAs (2):
mmu-miR-541-5p, mmu-miR-7b-5p
